Organism: Homo sapiens
Source: Harmonizome dataset TargetScan Predicted Nonconserved microRNA Targets
Set type: microRNA
Association: target gene-microRNA associations predicted using nonconserved miRNA seed sequences
Measurement: association by computational motif search

Genes (697):
PCDHB11, FSTL1, NKAPL, UBOX5, HMGXB3, ZNF629, EXOG, HEATR3, IRX5, FAM216B, PTPRR, FTO, NOTCH4, PHYH, DCLK1, FAM50B, VDAC2, NTN5, PCDHB13, ACLY, WASHC4, WDHD1, ATP11AUN, MYL12A, TMIGD2,
ZNF823, SDCBP2, CEBPG, JAZF1, FBN1, AKNAD1, PSENEN, FAM217A, LEMD1, STX8, COPG1, TBC1D7, TNFRSF9, SENP6, VPS13A, HAL, SPA17, C12orf75, PPM1E, CCDC148, ELOB, UPP2, GAD2, ZNF32, LOC100132146,
SPTAN1, TLNRD1, ZNF444, SPIDR, UFL1, SLC10A2, OVOL2, PPAN-P2RY11, CABP5, CA13, METTL9, P2RY11, ZNF20, SSR1, F2RL1, CASP10, NUP98, FUZ, KRT23, ZNF268, C1orf198, ASS1, CPLX3, SPEN, KLHL28,
SPRR1B, MFAP4, RBMX, IRAK1, TEKT4P2, SLC16A11, THUMPD2, MAFIP, REG3A, FILIP1L, TCP11L1, SRL, CTNND2, PURG, C18orf54, THEM4, SIRT2, ASXL1, BHLHE41, MYCT1, ELOVL2, SPIB, MYCBP2, BCLAF1, SCUBE3,
LRRC28, XKR6, ASB11, THOC5, DELE1, C10orf53, MRC1, ESRP2, GAL3ST3, PKDREJ, LDHD, SAMHD1, LOC100505549, VPS25, EDN1, KRTAP10-7, RNLS, FCMR, OCM, LAPTM4B, CBLN1, TSGA10, GLDN, CNKSR1, TTC39B,
CHAF1A, RUNDC3A, TSPAN15, OTOR, S100G, ABCF1, IP6K3, TMEM217, DDX17, TDRKH, SERPINA6, BPIFA1, PNPLA6, CIAO3, TTC17, PTGER3, UNC119B, DLX6, FAM234B, MAPK9, FKBP5, PLEKHG7, CCDC88C, LEFTY2, LALBA,
HSD11B2, PNOC, TRIM32, COL8A2, LURAP1, EIF2AK3, SLC30A7, P2RX7, OCM2, LCE1B, NOC2L, MGST2, NAB2, TMX2, VPS37D, TAB1, UQCC3, ACTB, PLEKHA7, CSF1R, ENDOU, SOX7, RAB11FIP5, NSD1, PRPH2,
INHBC, SEPTIN8, PRND, NOL10, GANAB, SLC52A1, STUB1, MKNK2, CYP27B1, ANTXR1, TACR1, TEKT4, YIF1B, ARHGAP31, TRIL, CA10, PLP1, MTHFD2L, AUP1, ADAP2, FIMP1, EI24, FAM86C1P, CFAP418, RSPO2,
ADAR, DENND3, TMPRSS4, NUMB, KLK15, SPINT1, FOXA3, FZD1, ZNF385B, AFF2, ASPH, ABHD6, VAMP1, HAPLN4, DIRAS2, CLEC2D, ATP10B, CNNM1, SPDYE3, WDR59, GPR3, VPS37B, SLC25A29, NEUROD2, PIAS3,
ST13, REEP6, CHPF, BNIP3L, RSU1, PNMA8B, PAX9, CACNA1D, INPP5J, ZNF322, RAB3A, IL17C, SGF29, CXADR, PHKA2, ZMIZ2, DNAJB12, RAB3B, DNAJC14, OLFML1, LRRC1, C10orf71, TMEM105, COL1A2, CASP14,
PRKCA, POLE3, BBS12, DYSF, MDK, SLC9A8, CTBS, LRRK1, TMEM151A, MINK1, DCTN2, PBLD, NDEL1, MAPDA, FMO2, ZSWIM4, AIG1, NECTIN2, CSF2RB, G3BP2, PTGIS, FXYD7, GPBP1, LAMP5, PCYT1B,
RAD9B, LTBP2, CCDC184, WNT1, SIAH2, SAP30BP, KCTD2, RTL8A, LRRN2, COQ7, ZDHHC15, NEBL, EEF2KMT, CACNA1C, KCNJ10, DEF8, FAM86B1, MEN1, C1orf115, TPD52L3, VAMP2, SNTB1, EPM2A, C17orf107, TPGS2,
SYNDIG1L, PSMC2, ZBTB7B, PACS1, BRWD3, CITED4, SBF1, EHBP1, IRAG1, FBRS, ZNF691, ADGRG6, SH3BGRL3, CLEC5A, BMP6, SLFN13, FMNL1, C5AR1, ACHE, TMTC2, RHPN1, B4GALNT3, GPC4, POGK, ATCAY,
NSG2, PLVAP, FOXP4, POU3F2, PAPOLG, ACBD7, NAT16, CERT1, ATP5IF1, TRIM29, MEAF6, TSKU, DOK1, PGAM2, TCF12, PITPNA, FGF1, PCDHGB4, PCDHGA2, PCDHGA4, CALB2, PCDHGA9, PCDHGA3, PCDHGB5, PCDHGA10,
PCDHGA7, PCDHGA6, PCDHGA1, INA, PCDHGA8, PCDHGC4, TRPC4AP, ZNF527, PCDHGC5, HPSE2, CEACAM19, SSC4D, HPGDS, PDSS2, KRI1, PCDHGC3, CRK, HSF1, TCAF1, PCDHGA5, TRAPPC9, PCDHGA12, RTL10, PARP9, TSPEAR,
TIE1, AMER1, CSTPP1, SRRM4, PCDHGA11, RNF216, MUS81, SLC25A23, GHRH, SPIN3, CD34, FBXL2, CRYBB1, SPEF1, COG5, PCDHGB3, FPGS, ATG4C, PCDHGB1, PCDHGB2, TMCC1, CLDN9, ZNF446, PCDHGB7, MAGI1,
CACNA1I, PCDHGB6, SNRNP70, PABPC4, PRG3, MCFD2, H1-10, SHROOM1, DIPK2B, NCOR2, GDNF, HSDL2, OPN3, AGTRAP, IGFL3, BCDIN3D, UCN2, CADM4, PPP4C, RNF144A, NDRG3, MSS51, ORAI2, NALF2, SEC24A,
SKI, PRKACA, FAM110A, CCDC186, RAB33B, TM9SF2, PRDX2, ANKRD52, MAPK4, NKAIN1, TTYH2, TCOF1, ADAM12, ZDHHC3, COL6A2, GIMAP1, EMILIN1, NXT2, TUBAL3, RALY, NEGR1, RGS11, ZKSCAN8, KLHL24, SLC8A1,
PCGF3, ANKRD13B, WDFY1, ID1, MTG2, SH2D4A, CD3E, GIT2, FIBIN, TWSG1, SIAH1, TMEM119, CRTC1, RPAIN, PACSIN2, DNAL4, DNASE1L1, IRF2BPL, ENTPD2, P3H2, KDELR3, RABGGTB, HMGB3, CLDN2, LINC03040,
HSPB6, CBARP, HP1BP3, SH3TC2, MYSM1, CADM2, SORBS2, MAK, SPICE1, YIPF6, KLHL14, DIRAS1, PPT2, HMGA1, SDC3, ANKRD36B, TM2D2, FAAH, DNAJC16, ENY2, SAMTOR, EPOP, CFAP77, DMBT1, CYP2B6,
SLAMF8, MBD2, KRT222, S100A10, CRYZ, COL19A1, UBQLN1, IL13RA1, MTHFSD, BCL2L1, DDX19A, MACO1, SEC14L1, ARHGEF10, CHRNB2, BCAM, EFCAB13, GRM3, CHUK, G6PC2, FXYD5, PKP2, BEST1, PCSK7, PCSK6,
ETFBKMT, UPK2, ZBTB33, PMEL, AGFG2, PRRC1, IL6ST, LRCH1, PIPOX, FOXA1, RPAP3, LHX6, GALNS, ZNF648, TXK, PPP1R3C, TRMT61A, MAT1A, GRIK2, FUCA2, TMEM132E-DT, MICU3, TTC31, CTSS, STAC2,
PRPF38B, CDH22, STK11, MAP1A, GPSM1, EFHD1, ZNF26, INSYN2A, UBXN10, GYS2, EIF5AL1, FHDC1, STX17, SERF2, C2CD5, KLK2, PTPN18, CASQ1, ELFN2, NSL1, FNDC7, RAB11A, POFUT1, FAAP20, NABP1,
NKAPD1, PEDS1, NAPG, PNMA1, TRANK1, FRMD8, SDHAF1, EXOSC3, NUTM2G, ADAMTS9, HRH1, ARL4D, PNCK, RFX4, ADIPOQ, MXD1, ZNF501, RNF10, IGF2BP3, CCN4, CELF3, CALHM5, LTAP1, NBN, BRPF1,
PARP15, ADRA1A, PVR, TMEM106A, UPF2, SPC25, AXIN2, HNRNPAB, ENKUR, PLD6, RAB3D, TYW5, HOXB5, FGF19, SIK2, HTR3A, ANK2, KIAA1210, AJUBA, HR, C5orf15, CETN2, LINC01205, GRPEL1, CLDN11,
PSMB8, BMAL1, FBLIM1, PALM2AKAP2, MLLT1, DOC2A, PTPRO, USP22, SLC13A3, SRC, C6orf141, ITFG2, ENTPD8, DNAJB14, SLC39A3, PDE4D, ELOA, TYK2, GEM, KCNE1, USP4, CPEB4, HPCA, AFTPH, KATNAL2,
DPYSL5, DUSP8, PAX7, UST, DR1, MAP3K9, ATPAF1, PDK1, TRAF7, KRABD4, PPP6C, KCTD20, ITSN2, GUCA1B, HNRNPD, CDKN2A, LZTS3, LEPROT, GCOM1, ARNT, MRPS27, FBXW11, SGSM1, RERG, KASH5,
DYNC1LI2, LRRC8C, ZFP14, NUPR1, PRIM2, CTDSPL, ZNF275, STIM2, CHRNA3, LY6E, GTPBP10, LRRC8E, FBXO43, NAB1, POLR2M, ZNF500, ANGEL1, STAM2, LIMK1, EPN2, ZC3H3, FAM234A

Gene list: hsa-miR-1275
microRNA 1275. microRNAs (miRNAs) are short (20-24 nt) non-coding RNAs that are involved in post-transcriptional regulation of gene expression in multicellular organisms by affecting both the stability and translation of mRNAs. miRNAs are transcribed by RNA polymerase II as part of capped and polyadenylated primary transcripts (pri-miRNAs) that can be either protein-coding or non-coding. The primary transcript is cleaved by the Drosha ribonuclease III enzyme to produce an approximately 70-nt stem-loop precursor miRNA (pre-miRNA), which is further cleaved by the cytoplasmic Dicer ribonuclease to generate the mature miRNA and antisense miRNA star (miRNA*) products. The mature miRNA is incorporated into a RNA-induced silencing complex (RISC), which recognizes target mRNAs through imperfect base pairing with the miRNA and most commonly results in translational inhibition or destabilization of the target mRNA. The RefSeq represents the predicted microRNA stem-loop. [provided by RefSeq, Sep 2009] (NCBI Entrez Gene Database, 100302123)
Link: http://www.targetscan.org/cgi-bin/targetscan/vert_70/targetscan.cgi?mirg=hsa-miR-1275
